Organism: Homo sapiens
Source: Harmonizome dataset GAD Gene-Disease Associations
Set type: disease
Association: gene-disease associations curated from genetic association studies
Measurement: genetic association by data aggregation from genome-wide association and other genetic association studies

Genes (10):
BLID, COL1A1, CTNND2, DCN, EPYC, HGF, LUM, PAX6, TGFB1, TGIF1

Set: myopia, degenerative
